Organism: Homo sapiens
Source: Harmonizome dataset GeneRIF Biological Term Annotations
Set type: biological term
Association: gene-biological term associations from literature-supported statements describing functions of genes
Measurement: association by literature curation

Genes (5):
ACD, TERF1, TERF2, TERT, TINF2

Gene set: telosome
A nuclear telomere cap complex that is formed by the association of telomeric ssDNA- and dsDNA-binding proteins with telomeric DNA, and is involved in telomere protection and recruitment of telomerase. The complex contains TRF1, TRF2, POT1, RAP1, TIN2 and TPP1 in mammalian cells, and Pot1, Tpz1, Ccq1, Poz1, Rap1, Rif1, Rif2and Rap1 in Schizosaccharomyces. Taz1 and Rap1 (or their mammalian equivalents) form a dsDNA-binding subcomplex, Pot1 and Tpz1 form an ssDNA-binding subcomplex, and the two subcomplexes are bridged by Poz1. (Gene Ontology, GO_0070187)
